liver
Homo sapiens, Enrichr library Tissue Protein Expression from ProteomicsDB

Set type: proteins with high abundance in a cell line or tissue by mass spectrometry
Resource: https://www.proteomicsdb.org/

Genes (301):
A1CF, AADAT, ABCB4, ABCC11, ABCC6, ABHD2, ACMSD, ACOX2, ACSM2B, ACSM5, ADAM20, ADGRG7, AGXT, AGXT2, AKAP11, AKTIP, ALAS1, ALOX15B, AMDHD1, AMZ1, ANKRD42, ANO2, APBA1, APOL4, AQP9,
ARSF, ASGR1, ASPM, ASXL2, ATAD2B, ATAD3C, ATG2B, ATMIN, ATP11A, ATP11C, ATP6V0A2, ATXN1L, B4GALNT1, BAAT, BCO2, BNIP5, BPTF, BRME1, BTBD17, BTBD2, C10orf120, C1orf105, C1orf53, C6orf118, C6orf62,
CACNA1G, CCDC127, CCDC40, CCDC42, CCDC62, CCIN, CD244, CDC25B, CDCA7L, CDH12, CDK5RAP2, CDKL3, CDNF, CELSR1, CERKL, CERS4, CETN3, CHRM1, CHST8, CHST9, CIDEB, CIITA, CIRSR, CLCNKB, CLEC4M,
COX7B2, CROT, CTAGE9, CWF19L2, CYP1A2, CYP2A6, CYP2C8, CYP2C9, CYP2D6, CYP2E1, CYP3A4, CYP3A5, CYP8B1, CYTH3, CYYR1, DAO, DEDD2, DENND10, DERL2, DHDH, DHH, DHX37, DHX58, DIP2A, DLGAP1,
DLGAP2, DLGAP5, DMAC2, DMGDH, DNAJC16, DOCK4, DOCK8-AS1, DOK5, DPPA4, DZIP1, EGFLAM, ELAPOR2, EMB, EMID1, EMP2, ENTPD7, ERC2, ERN1, ESPN, EXPH5, EZH1, FAM20B, FAT3, FBRSL1, FBXL5,
FBXO39, FBXO40, FMO4, FRMD4B, GALNT10, GAS2, GBA3, GBGT1, GCH1, GCKR, GJA4, GLS2, GLYATL1, GLYCTK, GPAT2, GPR173, GPR4, GZMK, H1-1, HAO1, HMGCLL1, HPSE, HTR3B, IFI27, IL31RA,
IL37, ILRUN, INTS9, IQCB1, KAT6B, KAZN, KCNK10, KDM5A, KIAA1549, KIF14, LGR5, LIPC, LMTK2, LRRC27, LRRC56, LVRN, MAJIN, MALSU1, MAPK8IP3, MELK, MFSD1, MIB1, MPZL2, MT1G, MTFP1,
MTMR7, MYPOP, NAGS, NALCN, NECTIN3, NKTR, NOCT, NOS2, NR0B1, NUDT7, ODAD4, OR4C5, OR4D5, OR52I2, P2RX6, P2RY13, PALM2AKAP2, PAQR8, PARD6B, PCDHA9, PCDHGA9, PCDHGB5, PEX11G, PEX6, PFKFB1,
PHLPP2, PI4K2B, PID1, PKD2L1, PLA2G12B, PNMT, POLA1, POLRMT, POU5F1, PPP1R16B, PPP1R3G, PRODH2, PTGS2, PURG, RAB38, RAB5IF, RBBP8, RBM23, RBMXL2, RDH16, RET, RGSL1, RNF19B, RNF32, RPP14,
RPS4Y1, SCMH1, SDHAF1, SDS, SEC14L1, SENP1, SETD2, SFTPC, SFTPD, SFXN5, SGK1, SHCBP1L, SLC10A3, SLC13A5, SLC22A10, SLC25A16, SLC25A18, SLC26A1, SLC35D1, SLC38A3, SLC38A4, SLC6A12, SLC9A2, SLC9A4, SLCO1B1,
SLCO1B3, SLCO2B1, SMARCA1, SNX20, SNX21, ST18, STK32B, SULT1A2, SULT1E1, SYN3, TAS2R60, TAT, TBC1D7, TBX3, TCEA3, TCF7L2, TCTN3, TFR2, THUMPD2, TLR3, TMCO4, TMEM147, TMEM163, TMEM203, TSEN34,
TTC33, TTPA, TUT4, TXK, UGT1A1, UGT1A9, UGT2A3, UGT2B10, UGT2B4, UNC13A, UNC13C, UPB1, USP16, WDR17, WDR90, YIF1B, ZBTB48, ZFAND2B, ZFYVE26, ZNF148, ZNF195, ZNF248, ZNF285CP, ZNF444, ZNF732,
ZNF880
